Set: Anemia
Species: Homo sapiens
Database: Harmonizome dataset DisGeNET Gene-Phenotype Associations
Description: A reduction in the number of circulating erythrocytes or in the quantity of hemoglobin. (Experimental Factor Ontology, EFO_0004272)
Link: https://www.disgenet.org/browser/0/1/0/C0678199
Set type: phenotype
Association: gene-phenotype associations curated from genetic association studies
Measurement: genetic association by data aggregation from genome-wide association and other genetic association studies

Genes (104):
- HJV (hemojuvelin BMP co-receptor)
- IL17D (interleukin 17D)
- QRSL1 (glutaminyl-tRNA amidotransferase subunit QRSL1)
- CRP (C-reactive protein)
- BMPR2 (bone morphogenetic protein receptor type 2)
- SDC1 (syndecan 1)
- CCL19 (C-C motif chemokine ligand 19)
- LEP (leptin)
- JUNB (JunB proto-oncogene, AP-1 transcription factor subunit)
- CNR2 (cannabinoid receptor 2)
- ACD (ACD shelterin complex subunit and telomerase recruitment factor)
- IL27 (interleukin 27)
- KRT17 (keratin 17)
- CLMP (CXADR like cell adhesion molecule)
- NLRP3 (NLR family pyrin domain containing 3)
- FANCA (FA complementation group A)
- IFNA1 (interferon alpha 1)
- TRPA1 (transient receptor potential cation channel subfamily A member 1)
- CCL8 (C-C motif chemokine ligand 8)
- CCR10 (C-C motif chemokine receptor 10)
- CD1D (CD1d molecule)
- IL33 (interleukin 33)
- PDCD1LG2 (programmed cell death 1 ligand 2)
- JAK2 (Janus kinase 2)
- TP53 (tumor protein p53)
- IL1A (interleukin 1 alpha)
- RNF19A (ring finger protein 19A, RBR E3 ubiquitin protein ligase)
- JUN (Jun proto-oncogene, AP-1 transcription factor subunit)
- IL9 (interleukin 9)
- IL22 (interleukin 22)
- HP (haptoglobin)
- IDUA (alpha-L-iduronidase)
- MAPK1 (mitogen-activated protein kinase 1)
- POLDIP2 (DNA polymerase delta interacting protein 2)
- CD1A (CD1a molecule)
- CCR2 (C-C motif chemokine receptor 2)
- HAMP (hepcidin antimicrobial peptide)
- IL23A (interleukin 23 subunit alpha)
- MRGPRX2 (MAS related GPR family member X2)
- FLG (filaggrin)
- GRAP2 (GRB2 related adaptor protein 2)
- AGO2 (argonaute RISC catalytic component 2)
- ENG (endoglin)
- TRPV1 (transient receptor potential cation channel subfamily V member 1)
- GRP (gastrin releasing peptide)
- IL17A (interleukin 17A)
- IL18 (interleukin 18)
- VSX1 (visual system homeobox 1)
- TNFRSF1B (TNF receptor superfamily member 1B)
- AIMP2 (aminoacyl tRNA synthetase complex interacting multifunctional protein 2)
- IFNA13 (interferon alpha 13)
- TNF (tumor necrosis factor)
- TLR4 (toll like receptor 4)
- STAT3 (signal transducer and activator of transcription 3)
- TET2 (tet methylcytosine dioxygenase 2)
- IL16 (interleukin 16)
- SOCS3 (suppressor of cytokine signaling 3)
- AIMP1 (aminoacyl tRNA synthetase complex interacting multifunctional protein 1)
- BMPR1A (bone morphogenetic protein receptor type 1A)
- FANCD2 (FA complementation group D2)
- GADD45G (growth arrest and DNA damage inducible gamma)
- CCN6 (cellular communication network factor 6)
- SMAD4 (SMAD family member 4)
- AKT1 (AKT serine/threonine kinase 1)
- CXCL11 (C-X-C motif chemokine ligand 11)
- GDF15 (growth differentiation factor 15)
- FOS (Fos proto-oncogene, AP-1 transcription factor subunit)
- STC2 (stanniocalcin 2)
- FLG2 (filaggrin 2)
- IL6 (interleukin 6)
- FN1 (fibronectin 1)
- IL26 (interleukin 26)
- IL4 (interleukin 4)
- MYDGF (myeloid derived growth factor)
- IL1RN (interleukin 1 receptor antagonist)
- FOXF1 (forkhead box F1)
- MAPK14 (mitogen-activated protein kinase 14)
- CCL17 (C-C motif chemokine ligand 17)
- SUCNR1 (succinate receptor 1)
- IFNG (interferon gamma)
- TNFRSF1A (TNF receptor superfamily member 1A)
- IL24 (interleukin 24)
- CCL27 (C-C motif chemokine ligand 27)
- DHODH (dihydroorotate dehydrogenase (quinone))
- VWF (von Willebrand factor)
- CXCL10 (C-X-C motif chemokine ligand 10)
- FANCC (FA complementation group C)
- IL10 (interleukin 10)
- HRH1 (histamine receptor H1)
- JUND (JunD proto-oncogene, AP-1 transcription factor subunit)
- CCL2 (C-C motif chemokine ligand 2)
- TFRC (transferrin receptor)
- MCIDAS (multiciliate differentiation and DNA synthesis associated cell cycle protein)
- HPD (4-hydroxyphenylpyruvate dioxygenase)
- CXCR3 (C-X-C motif chemokine receptor 3)
- FANCE (FA complementation group E)
- IL1B (interleukin 1 beta)
- EPO (erythropoietin)
- AHSA1 (activator of HSP90 ATPase activity 1)
- CRK (CRK proto-oncogene, adaptor protein)
- FOSB (FosB proto-oncogene, AP-1 transcription factor subunit)
- CETP (cholesteryl ester transfer protein)
- ACE (angiotensin I converting enzyme)
- SOX9 (SRY-box transcription factor 9)
